Organism: Homo sapiens
Source: TargetScanHuman 8.0
Method: default predictions from seed matches in 3' UTRs; a lower score predicts stronger repression

Cumulative weighted context++ score -0.4 or lower (39):
- TM6SF1 (transmembrane 6 superfamily member 1)
- MED11 (mediator complex subunit 11)
- UBE2Q1 (ubiquitin conjugating enzyme E2 Q1)
- WNK4 (WNK lysine deficient protein kinase 4)
- COX4I1 (cytochrome c oxidase subunit 4I1)
- HDIP1 (HDAC and MIER1 interacting protein 1)
- NNT (nicotinamide nucleotide transhydrogenase)
- NTPCR (nucleoside-triphosphatase, cancer-related)
- FERRY3 (FERRY endosomal RAB5 effector complex subunit 3)
- PTN (pleiotrophin)
- FKBP1A (FKBP prolyl isomerase 1A)
- PPP1R1A (protein phosphatase 1 regulatory inhibitor subunit 1A)
- COPS4 (COP9 signalosome subunit 4)
- HACD2 (3-hydroxyacyl-CoA dehydratase 2)
- PVALB (parvalbumin)
- TRIM33 (tripartite motif containing 33)
- FKBP1C (FKBP prolyl isomerase family member 1C)
- PPM1B (protein phosphatase, Mg2+/Mn2+ dependent 1B)
- APEX1 (apurinic/apyrimidinic endodeoxyribonuclease 1)
- GNAQ (G protein subunit alpha q)
- RAB23 (RAB23, member RAS oncogene family)
- MTUS1 (microtubule associated scaffold protein 1)
- DES (desmin)
- MTHFD1L (methylenetetrahydrofolate dehydrogenase (NADP+ dependent) 1 like)
- RTCB (RNA 2',3'-cyclic phosphate and 5'-OH ligase)
- GMFB (glia maturation factor beta)
- FAM169A (family with sequence similarity 169 member A)
- ZBTB18 (zinc finger and BTB domain containing 18)
- ICOS (inducible T cell costimulator)
- SEPSECS (Sep (O-phosphoserine) tRNA:Sec (selenocysteine) tRNA synthase)
- METTL21A (methyltransferase 21A, HSPA lysine)
- SLC35G1 (solute carrier family 35 member G1)
- SLC30A9 (solute carrier family 30 member 9)
- GNG12 (G protein subunit gamma 12)
- SLC35F5 (solute carrier family 35 member F5)
- CHTOP (chromatin target of PRMT1)
- LGALSL (galectin like)
- DGKB (diacylglycerol kinase beta)
- THBS1 (thrombospondin 1)

Score from -0.4 to -0.2 (125):
MBD5 PDIK1L VAV3 ADGRA2 GPD2 FAF1 ZDHHC18 VPS52 KCNA4 ZBTB43 HMOX2 FMC1-LUC7L2 XKRX F10 PTPN12 PTEN FGD1 RASSF4 F11R SLCO3A1 NUFIP2 FAM120A XRN1 HOXA3 CELSR2
HNF4G NT5C1A HUNK DCTN3 RTL6 TBC1D8 MYT1L YRDC ATP10D ARHGEF10L YBX3 MACROD2 PI4K2B TERF2 PTPRT TTL N4BP2L1 SLC66A3 DGKH SULT4A1 TNFSF11 MECOM STAT1 TFG RPP25
CHL1 USF1 ESYT2 SLK PELI3 FRZB MLIP SEPTIN8 TIA1 NDFIP1 CBFB LSM5 SCN1A PIP5KL1 PPP1CB LEMD3 WAPL DMRT2 SNAP29 BBX MANF ZBTB39 AKAP12 PCGF3 FRS2
CACNB4 NOL4 NOVA1 COL1A1 VAMP3 CACNA2D1 B4GALT7 NIPAL1 RNF114 IPO9 MAPK1IP1L LTA4H CEP20 LARP4 RAB14 NHS RBBP5 HEXIM1 SCAI NRP1 ARGLU1 RAB30 NONO RASA1 ETS1
MAF FBXW7 PABPC1L FRMD3 KCND2 RIMS1 MAFB SEC61A2 VIRMA CHCHD4 UBLCP1 PLA2G3 FRRS1L TAF1 ZBTB10 SNX18 PANK1 ARPC1B ATXN7L1 ZSCAN12 SPHAR UBE2G1 ARL5A RGS7BP DCAF12

Score weaker than -0.2, or not scored (329):
RBMS3, TSR1, ERG28, MYPN, RNASEH2C, PGM3, UPK1B, AP5S1, PPP4R1, ACTR2, TAS1R1, CAMK2G, PAX5, TSHZ2, MATCAP1, LRRC59, CDK4, POM121, EPOR, CBL, PCDHB16, ABCA9, SIK2, ZNF652, SMTN,
JPT1, TTC39A, CREB3L3, GBX2, SLC25A16, SOX5, PEAK1, FTCD, CHEK2, GMPR, DNAH10OS, EIF2S1, DUSP16, USP15, ZSWIM6, DUOX1, MYCBP2, PTGR3, JDP2, FOXP2, DCAF11, NKX2-1, ZNF207, POLR3C, FBXO30,
USP45, HIVEP2, NFIA, SEPTIN4, TGOLN2, NFE2L1, TMEM164, SEC31B, ZBTB5, PHF20, MACC1, TSPYL4, LRCH4, RIC1, BRD3, GGCX, TMEM92, TEX19, CTBP2, ZNF579, CD276, MOG, RGP1, LSM14A, PCDH11X,
TENT4B, EYA3, ZBTB16, PEX5L, ONECUT3, TSPYL5, PLA2G15, VSIR, ZNF607, PCBD2, POLR3A, TMEM255A, EN1, TBC1D25, ACACB, COPS2, ARMCX3, LCMT2, CPLX2, FBXL3, GNL1, MARCHF3, CSNK2B-LY6G5B-1181, SRGAP3, ZFP36L1,
SV2A, SLC52A3, ZDHHC21, ZBTB12, HSPA12A, ZFHX4, TRIM73, KCTD16, IP6K1, SCARF1, CASTOR3P, AZI2, AMOTL2, TRMT112, GP2, SLC16A10, DMTN, AC002472.13, CNOT6, MBD1, GJA9, TIMP4, CDON, BRPF3, STYX,
BAMBI, FBXO32, SON, AKT3, XIRP1, MIGA2, LAMC1, FBXO33, TERT, GRIN1, ZBTB7B, MEF2C, MMS19, HNRNPA2B1, OSBPL3, TTK, GRK3, RUNX2, LMBRD2, FBXL18, SYT8, SS18L1, RPH3A, COA3, DCUN1D3,
SH3PXD2A, BSN, PLEKHG3, MARK4, CDH1, KDR, SKIDA1, TRAF3, MAP3K2, ZFAND3, THSD7A, CRK, DAB2IP, CPEB3, NCKAP1L, CLCN6, ALKBH6, DVL3, RNF150, TYRO3, ARFGEF2, YIF1B, USP7, SERINC5, ZNF436,
MIF4GD, SHISA6, IGF1, MAN2A1, AP4E1, PIRT, RNF149, KLHL12, BRD4, PLD3, DNPH1, AGPAT5, C1orf21, ATXN7L3, BCL2L2, TSFM, SH3D19, ADORA1, WNT2B, SEMA6D, ZBTB20, RRM1, SRSF2, LUC7L2, BNIP5,
VWA1, UBFD1, UBE2K, PBX1, ARHGAP32, ERC1, TPM3, CCNQ, SYT2, ADAM17, TBL1XR1, WNK1, HSPBAP1, LINC01600, HIF1AN, MAPK1, QNG1, KIF2A, MAPT, NR3C2, KIAA1549L, TNRC6B, STAG2, MORC4, BTBD19,
CADM1, C17orf75, DBNL, EFNA5, CAMK1D, CINP, ZZZ3, LRRC7, TGFBRAP1, MAP2, HPSE2, SARM1, SRI, MORF4L1, TXLNA, HAUS3, SP6, CCNT2, ANAPC16, SNX30, TACC1, GDPD5, RNF217, ANTKMT, SOX4,
TMEM33, PRDM15, TNN, TSPYL1, PCDH1, DNMT3A, AAK1, CAMK2A, FGFR2, DUSP2, HCN1, SF3A3, SOX6, TBC1D15, PPP1R3F, JMJD1C, ALPK3, MRRF, NEUROD1, SLC44A1, RP11-247C2.2, ADAMTS18, ATF2, GNAI3, FMOD,
MSL2, SLC27A4, COLEC10, HELZ, G6PC2, PPP1R16B, ELAPOR1, NFATC1, MNX1, ATG9A, NDOR1, SLC22A23, TOR2A, CRELD1, RP6-24A23.6, ESR2, DLG2, ABHD14B, RNF141, TCF4, SAR1A, BNIP2, MSH6, PLD1, SIRT6,
MSN, TMEM229B, ATXN7L3B, LAS1L, STXBP1, SFPQ, FOXP1, GGA1, TANC1, TUBB6, RPUSD1, HAPLN1, DALRD3, INSM1, RASAL1, FPGS, TANC2, RNF121, GTF2I, ABCB8, SPOCK3, FAM168A, ABI2, EIF4E3, PKNOX1,
SNRPE, EXT1, GATA6, SALL1

microRNA family: miR-338-3p (seed CCAGCAU)
Members: hsa-miR-338-3p UCCAGCAUCAGUGAUUUUGUUG
